Organism: Homo sapiens
Source: ChEA3 tissue library, skin
Content: genes co-expressed with the factor in samples of this tissue

Co-expressed genes (300):
RPL23AP95, SAA3P, MTND6P22, KRT3, RPSAP75, RPSAP1, KRT12, RP11-22C11.1, RPL36AP26, CEACAM7, RP11-732A19.1, KRT223P, RPS15AP1, RP11-451G4.2, DLX4, RP11-628J14.1, FOXB1, SIAE, RPL23AP59, ZNF414, NOVA1, DLX6, AC091493.1, RP11-692M12.5, KRT76,
MMACHC, AC104076.2, RP11-10G12.1, LYPD2, CELF5, LRRC4C, DNAJB5P1, AC002429.5, DND1, RP11-730A19.7, MTND6P4, PCDHGB6, ZNF688, AFMID, AC098824.6, CAPN12, RP11-8J23.1, AL022578.1, SEPHS1P4, SYT12, ATP8A2, FAR1P1, MYO3B, DAW1, MTND6P3,
ZIC1, PAX5, TRIM80P, SLC25A48, SYCP3, LILRA5, ZNF66, CSF2RA, TMC5, CTD-2528L19.4, CD3G, HMGN1P37, UBTFL11, RPL23AP17, RP11-358L22.2, STPG3, PIGX, AC008686.1, ADRB1, RP11-20I23.3, RHD, AC007562.1, RPS3AP43, GRIA4, RP5-928E24.4,
FAM110D, RP11-820K3.2, MIR9-1HG, GCM1, SUZ12P1, RP4-570O12.2, NPAS3, ABC7-42418200C9.1, YTHDF2P1, PPIL6, RP11-154D6.2, FAUP1, ANKRD19P, RP11-51L5.2, NPBWR1, RP1-317E23.6, CTC-479C5.12, AC004386.4, RPL36AP39, GDF9, AP000281.1, NDUFS7, C19orf48P, RP11-622O11.5, PSCA,
DMRTA2, NIFKP4, PRR25, CTD-2062F14.2, FSCN3, HTATSF1P1, KB-1042C11.1, CLC, FABP4, RP11-324J13.1, MTATP6P2, AC092066.6, ILDR2, MARVELD2, CDKL1, SERAC1, HNRNPA3P4, RP11-820I16.2, SLC22A10, RP11-74E24.2, DPP6, PIPSL, GPR35, RPS3AP46, ANKS4B,
RP3-507I15.1, CTD-2192J16.24, GRM3, CNKSR2, LMO3, MAL, CELF4, SOX1, APC2, RABGGTB, ABCD4, CTB-25J19.1, RP4-569D19.5, RPL10AP6, DPYSL5, RPS15AP40, PAH, ASCL2, GBP1P1, POU3F2, SAMD13, CACNA1D, RP11-96L14.7, AC010468.1, MS4A2,
CNPY1, TBR1, RFX4, ALG14, AC083899.1, KLHDC8A, CRB1, DCC, SUMO2P6, SNRPD1, LMOD3, RP11-583F2.6, ZNF320, TRIM72, MSI1, POU3F4, FAM110A, LIPF, RPS2P45, RPL13AP3, EN2, KCNC1, ELAVL3, RP11-364L4.1, PCSK6,
PCDH8, BAIAP3, PCDH17, AC003006.7, ADAMTS18, TCEAL6, RPL12P10, CTNND2, HES7, EIF2S2P2, CELF3, ENPP7P14, USF1, GBX2, PCDH19, ARHGAP44, PRTG, RPL12P19, RPL36A-HNRNPH2, SFI1, PTPRR, NEUROD1, OPRK1, GDPGP1, ERICH5,
CTC-471J1.10, DDTL, HEPACAM, RPL12P2, CFAP157, POU3F3, CPNE4, ATG10, RSRC1, SIX3, SNX27, SPSB4, STK31, TRAPPC13P1, RBMX, SMOC1, PPIAL4G, SOX21, NEUROG2, MT-ND6, KLHL32, ZNF285, IL1RAPL1, CNTFR, FTH1P8,
ZNF333, PABPC3, MSMB, OR7E14P, MDGA2, HNRNPUP1, KCNQ4, RBM20, CATSPERH, LRRC55, LRRC37A, MON1B, TUBBP5, SCAND3, TMEM200C, C9orf78, HMGB3P17, TAAR3P, EFCC1, H2BC26, KLLN, SEMA5B, C16orf54, GPLD1, AICDA,
EPCIP, DCAF13P3, MTCO2P11, SOX3, EMX2, GREB1L, CRB2, NCAN, SLC12A8, CTD-2192J16.22, SOX11, RPL24P4, DCLRE1C, EFR3B, RP11-407N8.4, EIF2S2P5, CDC5L, HMGN1P14, C1QTNF3-AMACR, OR7E13P, HIGD1B, MMD2, AC010677.5, NEFL, KLHL14,
SLC26A4, SETP5, IGDCC3, BOLA2, SUGP1, AC004938.5, SHOX, RP11-556O9.3, COL2A1, OR5AK4P, MARVELD3, RP11-72M10.7, RP11-354K4.1, PGBD4, KCNMB1, PACSIN1, RP11-341A11.3, FABP9, TTYH1, TAGLN2P1, XKR6, RTL1, MACROH2A2, UPK1B, DNASE1

Transcription factor: PAX6 (paired box 6)
